Gene list: PMC5370508-jcav08p0646s1.xls-Down-ILMN GENE
Species: Homo sapiens
Database: Enrichr library Rummagene signatures
Study: PMC5370508
Set type: gene sets mined from supplementary tables of open-access papers
Resource: https://rummagene.com/

Labelled down (854):
AASS ABCA4 ABCC6 ABCG1 ABHD11 ABHD13 ABR ACBD5 ACOT11 ACSS2 ADAM10 ADAMTS15 ADAMTS6 ADD3 ADGRB1 ADGRG2 ADGRG4 ADIPOQ ADRA1B AFMID AGL AGO3 AGPAT3 AGT AHNAK
AIF1 AKR1A1 AKR1B10 AKR1B15 ALDH1L1 ALKBH1 ALOX5AP AMBRA1 AMH AMIGO1 AMPH ANAPC2 ANGPTL2 ANK1 ANKHD1 ANKHD1-EIF4EBP3 ANKRD11 ANKZF1 ANXA9 APAF1 APLN APOBEC3B APOBEC3D APOBEC3F APOBEC3G
APOBEC3H APOL1 APOL2 AQP11 AREL1 ARF6 ARHGEF10L ARMC5 ARMC9 ARMCX3 ARMCX6 ARPP21 ARRDC5 ARSA ARSB ASAH2 ASB16 ASB9 ASIC3 ASPHD1 ATAD2B ATF4 ATF7IP ATG2B ATP11B
ATP2A1 ATP6V1B1 ATXN2L B3GNT4 BAHCC1 BBS5 BCAM BCL2L11 BCL2L15 BCL6B BDH1 BICD1 BLTP3B BMP1 BRD10 BRD4 BRINP3 BRMS1L BUB1B-PAK6 C3 C4BPA C5 CA11 CACNG1 CACNG6
CALML5 CAMK1D CAMK1G CAMK2N1 CAMKK2 CAMSAP3 CARD9 CASKIN2 CASP1 CASP2 CASP6 CASP7 CC2D1B CCDC116 CCDC28B CCDC88C CCL11 CCL13 CCL28 CCL8 CCNDBP1 CCNG2 CCR6 CD14 CD180
CD19 CD59 CD7 CD84 CD8A CD99 CDC42 CDC42EP1 CDK10 CEACAM21 CEBPA CELA2A CELA2B CENPC CEP126 CEP170B CES4A CETN1 CFB CHAT CHRNB4 CIITA CISH CKMT1A CKMT1B
CLCNKA CLCNKB CLDN14 CLDN19 CLTRN CNOT4 CNRIP1 CNTNAP5 COL11A2 COL18A1 COL9A3 COLQ COQ4 CORO6 COX16 COX7B2 CPLX2 CPSF4L CRACD CRB1 CREB3L4 CRLF2 CROCC CRYBG2 CSDC2
CSF1R CSGALNACT2 CSH1 CSH2 CSHL1 CSMD1 CSMD2 CST7 CSTF1 CTAG1A CTAG1B CTAGE1 CTAGE15 CTAGE4 CTAGE6 CTAGE8 CTAGE9 CTBP1 CTHRC1 CTNND1 CTSF CUZD1 CX3CR1 CXCL17 CXCL5
CXCL6 CYB561 CYTIP DAG1 DAZAP1 DCN DDIT4L DEAF1 DEFB1 DENND2B DGCR6 DGCR6L DGKB DHX40 DHX9 DIP2A DLX1 DLX2 DNAAF19 DNAAF4 DNAH3 DNAJB5 DNAJC5B DNAJC5G DNAJC6
DNASE1L1 DOCK3 DOK1 DOP1A DPH2 DPP4 DTNBP1 DUSP26 E2F8 EBF2 ECM1 EDA EDAR EDEM3 EIF2B4 EIF5 ELAC1 ELF2 ELN EN1 EPB41 EPB41L5 EPG5 EPM2A ERCC4
ERLIN2 ESS2 ETV3 EVC EXOC6 EZH1 FAIM FAM131C FAM167B FAR2 FARP2 FBXL17 FBXO17 FBXO3 FBXO38 FBXO41 FGF13 FGL2 FGR FLRT2 FNTA FOXH1 FOXN3 FOXN4 FPGS
FSCN3 FSD1 FSD1L FUZ FZD5 GAB1 GAL3ST1 GALC GALNT16 GALNT9 GAREM2 GAS2L1 GAS6 GEM GGACT GH1 GH2 GIGYF1 GIT2 GJA5 GLB1L GLIS3 GLT6D1 GNB5 GNG7
GPATCH1 GPHN GPM6A GPM6B GPR143 GPR156 GPR179 GPR19 GPRIN1 GRB14 GRIK2 GRIP1 GRIPAP1 GSN GSTA1 GSTA2 GSTA3 GSTA5 GSTZ1 GTF2A1 GUCA1A GUCA1ANB-GUCA1A H1-7 H2BC5 H2BW1
HAP1 HAPLN2 HCRTR1 HEPHL1 HERC3 HMOX2 HMX2 HOXA1 HOXA10 HOXB8 HOXC6 HRH1 HSD11B2 HSF4 HSFY1 HSFY2 HTRA4 HYDIN ICA1 ICAM5 ICE2 IFI27 IFI27L1 IFI27L2 IFI44
IFIT3 IFITM1 IFITM3 IFNLR1 IL15RA IL17A IL17C IL17RC IL1RAP IL21R IL5 ILDR1 INHBB INHBE INSC IQSEC3 IRAG2 IRF7 ITGA9 ITPKB JAML JRK KANK3 KANK4 KBTBD11
KBTBD3 KCNA1 KCNG2 KCNH5 KCNIP4 KCNK6 KCNK7 KCNS3 KDM2B KHK KIAA0232 KIF16B KIF6 KIR2DL1 KIR2DL2 KIR2DL3 KIR2DL4 KIR2DL5A KIR2DL5B KIR2DP1 KIR2DS1 KIR2DS2 KIR2DS3 KIR2DS4 KIR2DS5
KIR3DL1 KIR3DL2 KIR3DL3 KIR3DP1 KIR3DS1 KLC2 KLC4 KLF3 KLHL11 KLK1 KLRG2 KPNA7 KRABD3 KRT15 KRTAP5-10 KRTAP5-2 KRTAP5-7 KSR2 L1CAM L3MBTL3 LAMA1 LAMA3 LAMC3 LAMP3 LARP1B
LBH LCA5L LCT LDAF1 LDLRAD3 LEFTY2 LENG1 LENG8 LGALS3BP LGR5 LHX6 LILRA5 LINGO1 LMCD1 LPAR3 LRP4 LRRC37A LRRC37A2 LRRC37A3 LRRC37B LRRN2 LSP1 LYPD1 LYPD2 MAGEA1
MAGEA10 MAGEA11 MAGEA12 MAGEA2 MAGEA2B MAGEA3 MAGEA4 MAGEA6 MAGEA8 MAGEA9 MAGEA9B MAGEC2 MAL MAP1A MAP1LC3A MAP2 MAP3K3 MAP4K4 MAPK14 MAPK8IP2 MAPKBP1 MASP2 MATN2 MCM7 MED13L
MEOX1 MEPE METRNL MFAP2 MFGE8 MIA MIA2 MINAR1 MINDY1 MKRN3 MLKL MMP23B MPPED1 MPZL2 MRAP2 MRE11 MRGPRD MROH1 MRTFA MSANTD3-TMEFF1 MSL3 MSRB3 MSS51 MTG2 MUC2
MVB12B MYL1 MYL3 NAIF1 NALF2 NAMPT NCBP2 NCBP2L NCKIPSD NDUFV3 NECTIN1 NEFH NEK11 NFATC1 NFATC2IP NFE2 NFIC NIPAL2 NLE1 NLRC5 NMI NPNT NPTX1 NR1H4 NR1I2
NR3C2 NUDT13 NUDT6 NXPH4 OASL ODAD3 OLFML1 OR10J1 OR1J1 OR2T12 OR2T33 OR2T8 OR4F15 OR4M1 OR4M2 OR4M2B OR52W1 OR5P3 P2RX6 P2RY2 PAK4 PAK6 PAPLN PAQR6 PARP10
PCBD2 PCBP4 PCDHA1 PCDHAC2 PCOLCE PCSK5 PCYT1B PDE3B PDE6A PDE6C PDE7A PDLIM3 PDLIM7 PDZD4 PEMT PEX11G PFKFB2 PGA3 PGA4 PGA5 PHETA2 PHEX PHF11 PHF12 PHF20L1
PHF21B PHOSPHO1 PI4KA PID1 PIGP PIP4K2A PKDCC PKP4 PLCE1 PLXNA2 PLXNB3 PMS2 PNCK POLD3 POLDIP3 POLH POLR2E POLR3G POU3F2 PPARA PPARD PPFIBP1 PPP2R2C PPP2R3B PPP6R2
PRG2 PRODH PROS1 PRRT3 PRSS36 PRSS53 PRSS8 PSD4 PSKH1 PSMB8 PSMB9 PTP4A3 PTPN20 PTPN6 PTPRJ PTPRR PTPRS PTPRU PYCR1 PYCR3 RAB11FIP1 RAB37 RABIF RAD52 RALGPS1
RANBP2 RAPH1 RARA RASA1 RASEF RASIP1 RASSF6 RASSF9 RBM3 RBM4 RCC1 RCC1L RDM1 RECQL5 RETREG3 REV3L RFX2 RGL3 RGN RGS11 RGS12 RGS21 RIBC2 RNF125 RNF135
RNF215 RNPC3 ROBO3 ROPN1L RPRML RREB1 RTL4 RUNX2 RXRG RYR1 SALL2 SAMD11 SAMD7 SARM1 SCGB3A2 SCIN SCN2B SCN7A SCRIB SCX SCYL3 SDHAF1 SDK1 SEC14L3 SELENOP
SELENOT SEMA4A SENP3 SENP7 SERINC4 SETD5 SFI1 SGCB SGSM1 SH3BGR SH3BP5 SHISA4 SIRPA SLC14A1 SLC22A3 SLC23A1 SLC24A4 SLC25A26 SLC25A42 SLC25A45 SLC26A1 SLC27A4 SLC34A2 SLC35D1 SLC67A2
SLC6A16 SLC7A7 SLCO1C1 SLIT3 SMARCD3 SMG6 SMPD2 SMPD4 SMPDL3A SNRNP200 SOCS1 SOCS6 SOCS7 SORBS1 SORBS2 SORCS1 SORD SORL1 SOX12 SOX17 SOX21 SP110 SP5 SP8 SPDYE4
SPG7 SPINK1 SPOCD1 SPON1 SPTBN4 SPTLC2 SRD5A3 SRI SS18 SSTR1 ST3GAL3 ST6GALNAC3 STMN3 STOX1 STXBP1 SULF2 SULT2A1 SYN1 SYN2 SYNGR3 SZT2 TAB3 TAF5L TAP2 TBCCD1
TBX19 TCEANC TCF7 TEK TFR2 TGFB1I1 TGFB2 TGM5 THAP4 THRA THTPA TIRAP TLE2 TLR5 TLX3 TM4SF19 TM4SF4 TMEFF1 TMEM121B TMEM128 TMEM18 TMEM182 TMEM25 TMEM255B TMEM53
TMEM63C TMSB4X TMTC4 TNFRSF11B TNFRSF4 TNNT2 TNP1 TNRC6C TNS2 TOLLIP TPR TPTE TPTE2 TRAPPC6A TRAPPC9 TREX1 TRIM16 TRIM16L TRIM2 TRIM39 TRIM54 TSC22D1 TUBB2B TXNRD2 TYSND1
UBE2K UBL7 UBN1 UCN UCP3 UHRF1 UNC13B UNC93B1 UNG UPP1 USF3 USH1C USP12 USP2 USP20 UST UXS1 VAC14 VAV1 VGLL1 VIPR1 WASF1 WDFY3 WDFY4 WDR33
WDR5 WDR87 WFDC3 WWOX WWP2 XPNPEP2 XYLT1 YBX2 ZDHHC11 ZDHHC11B ZDHHC20 ZFP64 ZFP82 ZFR2 ZKSCAN5 ZNF250 ZNF32 ZNF474 ZNF513 ZNF521 ZNF639 ZNF688 ZNF8 ZNF880 ZNG1A
ZNG1B ZNG1C ZNG1E ZNG1F
